Gene set: histone deacetylase activity (GO:0004407)
Species: Caenorhabditis elegans
Database: WormEnrichr library Coexpression Predicted GO Molecular Function 2018
Set type: genes predicted for the term from their co-expression with genes already linked to it

Genes (102):
act-2, ani-1, aph-1, aptf-3, ari-1.3, ari-1.4, athp-2, bath-42, bub-3, cdk-1, cdl-1, ced-9, chup-1, cku-70, cup-5, cyk-4, dcap-2, div-1, drp-1, drsh-1, dscc-1, dsh-2, dut-1, ergo-1, eri-1,
F52B5.2, fbxl-2, flh-1, gip-1, gld-3, glp-1, hex-4, him-1, hira-1, hmp-2, icp-1, imb-2, imp-1, kin-4, lag-1, lem-4, lex-1, lin-35, lin-53, lin-54, mau-2, mcm-10, mep-1, mes-1, mex-1,
mig-5, mlh-1, mog-1, mre-11, npp-10, npp-19, orc-1, paa-1, panl-3, pash-1, patr-1, pcn-1, phf-10, pig-1, plk-1, pold-1, pole-1, pri-1, prmt-9, prp-8, rcor-1, rgr-1, rpa-1, rpb-2, san-1,
scc-1, sel-10, sftb-1, slx-1, spd-2, srgp-1, sup-17, swsn-2.2, T07F8.4, T16G12.6, tba-1, tba-2, tbb-1, tdp-1, tim-1, tlf-1, tlk-1, tsp-12, ubc-25, ubq-1, unc-71, usp28, vrk-1, wdr-5.1, wee-1.3,
zen-4, zyg-12
